# structural constituent of muscle

Organism: Drosophila melanogaster
Source: Gene Ontology annotations
Aspect: molecular function
Evidence codes: EXP inferred from experiment; IBA biological aspect of ancestor; IDA direct assay; IEA electronic annotation; IGI genetic interaction; IMP mutant phenotype; NAS non-traceable author statement

The action of a molecule that contributes to the structural integrity of a muscle fiber.

Genes annotated directly (14):
- Mlp84B (Muscle LIM protein at 84B): enables, IGI with sls PMID:17535853; IMP PMID:17535853; IBA
- sls (sallimus): enables, IMP PMID:10629221
- Dg (Dystroglycan): enables, NAS PMID:11018515
- rols (rolling pebbles): enables, IMP PMID:16699917
- Dyb (Dystrobrevin): enables, NAS PMID:11018515
- Syn1 (Syntrophin-like 1): enables, NAS PMID:11018515
- Scgdelta (Sarcoglycan delta): enables, NAS PMID:11018515
- bt (bent): enables, IDA PMID:15119962; IBA
- Scgbeta (Sarcoglycan beta): enables, NAS PMID:11018515
- fln (flightin): enables, IMP PMID:12954604
- Mhc (Myosin heavy chain): enables, IMP PMID:8995523; IEA
- Scgalpha (Sarcoglycan alpha): enables, NAS PMID:11018515
- Syn2 (Syntrophin-like 2): enables, NAS PMID:11018515
- Dys (Dystrophin): enables, NAS PMID:11018515

Complexes and other annotated entities (1):
- Dystrophin glycoprotein complex: enables, EXP PMID:19899002

Identifier: GO:0008307
Parent terms: is a structural molecule activity
